Organism: Nakaseomyces glabratus CBS 138
Source: Gene Ontology annotations
Aspect: biological process
Evidence codes: IEA electronic annotation

Genes annotated directly (1):
- CAGL0I07029g: acts upstream of or within, IEA

GO term: microtubule depolymerization
The removal of tubulin heterodimers from one or both ends of a microtubule.
Identifier: GO:0007019
Synonyms: microtubule disassembly; microtubule shortening
Parent terms: is a microtubule polymerization or depolymerization; is a protein depolymerization; is a supramolecular fiber organization
